Organism: Gallus gallus
Source: Gene Ontology annotations
Aspect: biological process
Evidence codes: IEA electronic annotation

Genes annotated directly (3):
- DMTN (dematin actin binding protein): involved in, IEA
- INPP5K (inositol polyphosphate-5-phosphatase K): involved in, IEA
- ITGB1BP1 (integrin subunit beta 1 binding protein 1): involved in, IEA

GO term: negative regulation of protein targeting to membrane
Any process that decreases the frequency, rate or extent of the process of directing proteins towards a membrane, usually using signals contained within the protein.
Identifier: GO:0090315
Parent terms: is a negative regulation of cellular process; is a regulation of protein targeting to membrane; is a negative regulation of establishment of protein localization
Regulates: negatively regulates protein targeting to membrane
